Organism: Homo sapiens
Source: MSigDB 2026.2.Hs, GO biological process

Members (8):
BMP2, BMP4, BMPR2, ERRFI1, FOXF1, STRA6, TCF21, WFDC2

Set: GOBP_LUNG_VASCULATURE_DEVELOPMENT
lung vasculature development
Exact source: GO:0060426
